Organism: Homo sapiens
Source: Comparative Toxicogenomics Database

Marker or mechanism genes (5):
- ACP5 (acid phosphatase 5, tartrate resistant): PMID 21985997, 22373954
- ALPL (alkaline phosphatase, biomineralization associated): PMID 22373954
- CRP (C-reactive protein): PMID 21350317
- IL6 (interleukin 6): PMID 21350317
- PTH (parathyroid hormone): PMID 21350317, 22118402, 22373954

Disease: Hyperparathyroidism, Secondary
Identifier: MESH:D006962
